# multivesicular body sorting pathway

Organism: Rattus norvegicus
Source: Gene Ontology annotations
Aspect: biological process
Evidence codes: IBA biological aspect of ancestor; IEA electronic annotation; ISO sequence orthology; ISS sequence or structural similarity

A vesicle-mediated transport process in which transmembrane proteins are ubiquitylated to facilitate their entry into luminal vesicles of multivesicular bodies (MVBs); upon subsequent fusion of MVBs with lysosomes or vacuoles, the cargo proteins are degraded.

Genes annotated directly (3):
- Exph5 (exophilin 5): involved in, ISS; IBA; IEA; ISO
- Snf8 (SNF8 subunit of ESCRT-II): involved in, IEA; ISS; ISO
- Vps25 (vacuolar protein sorting 25 homolog): involved in, IEA

Genes annotated directly: involved in, IEA; ISO (7):
- Vta1 (vesicle trafficking 1)
- Rab27b (RAB27B, member RAS oncogene family)
- Chmp6 (charged multivesicular body protein 6)
- Chmp1a (charged multivesicular body protein 1A)
- Chmp5 (charged multivesicular body protein 5)
- Chmp7 (charged multivesicular body protein 7)
- Chmp3 (charged multivesicular body protein 3)

Genes annotated directly: involved in, ISO (8):
- Chmp2a (charged multivesicular body protein 2A)
- Sytl4 (synaptotagmin-like 4)
- Chmp4c (charged multivesicular body protein 4C)
- Ube2m (ubiquitin-conjugating enzyme E2M)
- Chmp1b (charged multivesicular body protein 1B)
- Chmp4b (charged multivesicular body protein 4B)
- Chmp2b (charged multivesicular body protein 2B)
- Rab27a (RAB27A, member RAS oncogene family)

Shown not to apply (1):
- Mitd1 (microtubule interacting and trafficking domain containing 1): involved in, ISO

Further genes annotated to more specific terms (20):
Vps4b, Vps28, Mvb12a, Stam, Sort1, Snx32, Vps36, Vcp, AABR07028902.1, Lyst, Rufy4, Ptpn23, Ubxn6, Laptm4b, Vps4a, Pdcd6ip, Chmp4bl1, Chmp1b2, Rilp, Dennd10

Identifier: GO:0071985
Parent terms: is a vesicle-mediated transport
Child terms with annotated genes: endosome transport via multivesicular body sorting pathway (30)
